# leukotriene-C(4) hydrolase activity

Organism: Mus musculus
Source: Gene Ontology annotations
Aspect: molecular function
Evidence codes: EXP inferred from experiment; IBA biological aspect of ancestor; IEA electronic annotation; IMP mutant phenotype; ISO sequence orthology

Catalysis of the reaction leukotriene C(4) + H2O= leukotriene D(4) + L-glutamate.

Genes annotated directly (2):
- Ggt1 (gamma-glutamyltransferase 1): enables, IEA; ISO
- Ggt5 (gamma-glutamyltransferase 5): enables, EXP PMID:11463821; IMP PMID:12163373; EXP PMID:9774450; IEA; 2 more

Identifier: GO:0002951
Parent terms: is a omega peptidase activity
